Organism: Xenopus tropicalis
Source: Alliance of Genome Resources disease annotations
Evidence codes: IEA electronic annotation

Associated genes (1):
- ppil1 (peptidylprolyl isomerase like 1): implicated via orthology, IEA based on PPIL1 (Hsa), Ppil1 (Mmu)

Disease: pontocerebellar hypoplasia type 14
A pontocerebellar hypoplasia characterized by congenital onset of progressive microcephaly, poor or absent psychomotor development, and severely impaired intellectual development that has material basis in homozygous or compound heterozygous mutation in the PPIL1 gene on chromosome 6p21.2.
Identifier: DOID:0112325
Synonyms: PCH14
Parent terms: is a autosomal recessive disease; is a pontocerebellar hypoplasia
